# cardiolipin acyl-chain remodeling

Organism: Rattus norvegicus
Source: Gene Ontology annotations
Aspect: biological process
Evidence codes: IBA biological aspect of ancestor; IDA direct assay; IEA electronic annotation; ISO sequence orthology; ISS sequence or structural similarity

Remodeling the acyl chains of premature (de novo synthesized) cardiolipin (1,3-bis(3-phosphatidyl)glycerol), through sequential deacylation and re-acylation reactions, to generate mature cardiolipin containing high-levels of unsaturated fatty acids.

Genes annotated directly (3):
- Hadha (hydroxyacyl-CoA dehydrogenase trifunctional multienzyme complex subunit alpha): involved in, ISS; ISO
- Pla2g6 (phospholipase A2 group VI): involved in, IDA PMID:24648512; ISS; IBA; ISO
- Tafazzin (tafazzin, phospholipid-lysophospholipid transacylase): involved in, IBA; IEA; ISO

Identifier: GO:0035965
Synonyms: cardiolipin acyl-chain remodelling
Parent terms: is a cardiolipin metabolic process
